Organism: Homo sapiens
Source: ChEA3 tissue library, hematopoietic
Content: genes co-expressed with the factor in samples of this tissue

Co-expressed genes (300):
RP11-643N23.2, RP11-359P18.5, RP11-815J4.5, PSAT1P1, GTF2IP8, GYG1P2, RP11-10E6.1, TAS2R39, RP11-19P22.6, BPIFA2, EIF4BP5, RP11-718M20.5, TET1P1, RP11-382H24.2, AF241726.2, OR7E41P, SNRPGP20, RP11-359P18.6, CALCA, RP11-1079J22.1, GAPDHP54, VN1R110P, POLR3DP1, SULT1C2, CYP4F44P,
PABPC1P11, SLC26A8, SLC71A3P, KRABD5P1, RPL27AP8, GLOD5, ANO7, DYNLL1P7, MAP1LC3C, ANKRD18CP, TMC4, ENSAP2, AC087650.1, TGM7, TOX2, CLEC3A, TMEM184A, PPP1R26P3, GOLGA2P9, MASP1, MTRNR2L9, ZIC4, NSUN5, RP11-64C12.3, HSPE1P4,
HMGB1P1, RP11-56P9.10, ZNF12, SYT8, RTEL1-TNFRSF6B, ASPHD1, AC105399.2, NOL8P1, RPS24P8, AP006285.1, AP006285.2, INPP5F, RLBP1, IZUMO1, CABP4, STIM2, FAM187B2P, KCNS2, TMEM191C, NAA30, FER1L5, CEP43, NUDT22, ZNF556, PSAPL1,
POLR1B, NXPE1, DHX36, IDI2, ZNF20, AP5S1, CCL3P1, ATG9B, PIK3R1, OVCA2, KIF6, TBC1D17, POLM, RP11-425L10.1, AP000343.1, ADCY1, SNRPCP13, L34079.2, NEU4, SNX29P2, ALS2CL, RPL5P17, HNRNPA1P23, RHOJ, UPK1A,
CHKB, FILIP1, MCC, KCTD19, MSANTD1, MYADML, CDH3, GOLGA6L22, FKBP14, RP3-437C15.1, ZNF771, CDY12P, CDY13P, ZNF774, NOL8, RBM20, CARTPT, RP11-244K5.7, ARHGEF9, ZNF853, RP11-484D4.3, CTA-276O3.4, WNT9B, AC013429.4, MTO1,
RP11-23J9.6, WDR90, IFT122, ZNF839, C1orf210, PDCL2P1, PROSER3, TTC39CP1, AC004076.7, COLEC12, RPS10P14, DENND2A, S100Z, RPL34P34, HMGB1P20, RP11-224O19.5, B3GAT1, SULT1B1, ARL11, RP11-24B13.2, AC005363.9, ELOCP19, RP11-619A10.1, RCC2P2, TM4SF20,
TMPRSS12, MTHFD2P4, RP11-307L3.2, RNPS1P1, ELOCP17, AC009947.2, CTB-147N14.7, RP11-105L10.1, TRAPPC2P9, RP11-17E15.1, TSPY21P, RP11-529J17.5, FXYD6P3, RP11-627K11.5, IGHVII-62-1, AC005042.1, AC006499.9, AC007322.5, AC008622.1, AC008641.1, AC011380.1, AC012363.1, AC016734.1, AC018902.1, AC022210.1,
AC026449.1, AC055866.1, AC069499.1, AC073130.2, AC091304.1, AC098784.1, AC104581.1, AC105009.1, AC126407.1, AL049872.1, AL138751.1, AL158839.1, AL356135.1, AP001888.1, CR759815.1, CR847794.1, CT476828.15, CT476828.7, CT476828.8, CTD-2031P19.4, GU182354.5, GU182358.3, HCG19P, IGHD1-1, IGHD1-14,
IGHD1-20, IGHD1-26, IGHD1-7, IGHD1OR15-1A, IGHD1OR15-1B, IGHD2-21, IGHD4-11, IGHD4-17, IGHD4-23, IGHD4-4, IGHD4OR15-4A, IGHD4OR15-4B, IGHD5-12, IGHD5-18, IGHD5-24, IGHD5-5, IGHD5OR15-5A, IGHD5OR15-5B, IGHD6-13, IGHD6-19, IGHD6-25, IGHD6-6, IGHD7-27, IGHV1OR16-2, IGHVIII-22-2,
KRT18P53, NMTRS-TGA3-1, RP1-66C13.2, RP11-145M9.2, RP11-157B13.10, RP11-23E10.5, RP11-324E6.8, RP11-395E19.5, RP11-432M8.4, RP11-435I10.6, RP11-467N20.8, RP11-552E4.4, RP6-166C19.17, RP6-166C19.18, RP6-166C19.20, RP6-166C19.23, RPL41P5, TRBD1, TRDD1, TRDD2, TRDD3, TSPY16P, USP9YP22, USP9YP24, WI2-1043J20.1,
GS1-388B5.8, AC087651.1, CH17-184J24.5, RP11-483E23.12, RP11-536P16.11, AC087499.8, CTD-2057D4.2, RP1-37N7.7, RP11-507A3.1, AC063956.1, AC063956.2, RP13-177J6.1, RP13-177J6.2, CT47A6, ELOCP13, RP11-492L8.1, CH17-223I5.7, CTD-2579N5.4, TSPY18P, TSPY19P, RP11-485B17.12, KRTAP9-11P, RP11-568A7.1, RP11-42I10.3, RP6-166C19.12,
RP6-166C19.13, RP6-166C19.15, RP6-166C19.16, RP6-166C19.19, RP6-166C19.21, PRAMEF28P, CYP3A137P, AP000351.4, CTD-2194M22.1, RP11-790L1.3, KRTAP5-14P, DUX4L12, RP5-1193P9.2, GU182354.3, AC010154.2, AC006335.10, RP4-608O15.3, RP11-1236K1.11, AL135842.1, RP5-1014O16.9, RP5-901A4.5, REXO1L4P, RPS27AP14, RP11-564H18.1, SYT12

Transcription factor: PRDM15 (PR/SET domain 15)
